Disease: atopic dermatitis
Species: Danio rerio
Database: Alliance of Genome Resources disease annotations
Description: An allergic contact dermatitis that is a chronically relapsing inflammatory allergic response located in the skin that causes itching and flaking.
Identifier: DOID:3310
Synonyms: allergic dermatitis; ATOD; atopic dermatitides; atopic eczema; atopic neurodermatitides; atopic neurodermatitis
Parent terms: is a allergic contact dermatitis; is a Immediate Hypersensitivity; is a Genetic Skin Diseases
Evidence codes: IEA electronic annotation

Associated genes (103):
- adam17a (ADAM metallopeptidase domain 17a): implicated via orthology, IEA based on Adam17 (Mmu)
- adam17b (ADAM metallopeptidase domain 17b): implicated via orthology, IEA based on Adam17 (Mmu)
- apoc1 (apolipoprotein C1): implicated via orthology, IEA based on APOC1 (Hsa)
- apoea (apolipoprotein Ea): implicated via orthology, IEA based on APOE (Hsa)
- apoeb (apolipoprotein Eb): implicated via orthology, IEA based on APOE (Hsa)
- bdnf (brain derived neurotrophic factor): implicated via orthology, IEA based on BDNF (Hsa)
- c3a.1 (complement C3a, tandem duplicate 1): marker via orthology, IEA based on C3 (Hsa)
- c3a.2 (complement C3a, tandem duplicate 2): marker via orthology, IEA based on C3 (Hsa)
- c3a.3 (complement C3a, tandem duplicate 3): marker via orthology, IEA based on C3 (Hsa)
- c3a.4 (complement C3a, tandem duplicate 4): marker via orthology, IEA based on C3 (Hsa)
- c3a.6 (complement C3a, tandem duplicate 6): marker via orthology, IEA based on C3 (Hsa)
- c3b.1 (complement C3b, tandem duplicate 1): marker via orthology, IEA based on C3 (Hsa)
- c3b.2 (complement C3b, tandem duplicate 2): marker via orthology, IEA based on C3 (Hsa)
- casp8 (caspase 8, apoptosis-related cysteine peptidase): implicated via orthology, IEA based on Casp8 (Mmu)
- caspa (caspase a): implicated via orthology, IEA based on CASP1 (Hsa)
- ccl20a.3 (C-C motif chemokine ligand 20a, duplicate 3): marker via orthology, IEA based on CCL20 (Hsa)
- ccl20a.4 (C-C motif chemokine ligand 20a, duplicate 4): marker via orthology, IEA based on CCL20 (Hsa)
- ccl20b (C-C motif chemokine ligand 20b): marker via orthology, IEA based on CCL20 (Hsa)
- ccl20l (C-C motif chemokine ligand 20-like): marker via orthology, IEA based on CCL20 (Hsa)
- ccl27a (C-C motif chemokine ligand 27a): marker via orthology, IEA based on CCL27 (Hsa)
- ccl27b (C-C motif chemokine ligand 27b): marker via orthology, IEA based on CCL27 (Hsa)
- ccr11.1 (chemokine (C-C motif) receptor 11.1): marker via orthology, IEA based on CCR2 (Hsa), CCR3 (Hsa), CCR5 (Hsa)
- ccr2 (C-C motif chemokine receptor 2): marker via orthology, IEA based on CCR2 (Hsa), CCR5 (Hsa), CX3CR1 (Hsa)
- cd28 (CD28 molecule): implicated via orthology, IEA based on CTLA4 (Hsa) | marker via orthology, IEA based on CTLA4 (Hsa)
- cd40 (CD40 molecule, TNF receptor superfamily member 5): marker via orthology, IEA based on CD40 (Hsa)
- cldn1 (claudin 1): marker via orthology, IEA based on CLDN1 (Hsa) | implicated via orthology, IEA based on CLDN1 (Hsa), Cldn1 (Mmu)
- cldn23.1 (claudin 23.1): marker via orthology, IEA based on CLDN23 (Hsa)
- cldn23.2 (claudin 23.2): marker via orthology, IEA based on CLDN23 (Hsa)
- cldn23l (claudin 23-like): marker via orthology, IEA based on CLDN23 (Hsa)
- col6a4a (collagen, type VI, alpha 4a): implicated via orthology, IEA based on COL6A5 (Hsa)
- dock8 (dedicator of cytokinesis 8): implicated via orthology, IEA based on DOCK8 (Hsa)
- f2 (coagulation factor II, thrombin): marker via orthology, IEA based on F2 (Hsa)
- gstm.1 (glutathione S-transferase mu, tandem duplicate 1): implicated via orthology, IEA based on GSTM1 (Hsa)
- gstm.2 (glutathione S-transferase mu tandem duplicate 2): implicated via orthology, IEA based on GSTM1 (Hsa)
- gstp1.1 (glutathione S-transferase pi 1.1): implicated via orthology, IEA based on GSTP1 (Hsa)
- gstp1.2 (glutathione S-transferase pi 1.2): implicated via orthology, IEA based on GSTP1 (Hsa)
- gstt1a (glutathione S-transferase theta 1a): implicated via orthology, IEA based on GSTT1 (Hsa)
- gstt1b (glutathione S-transferase theta 1b): implicated via orthology, IEA based on GSTT1 (Hsa)
- gzm3.2 (granzyme 3, tandem duplicate 2): implicated via orthology, IEA based on CMA1 (Hsa)
- havcr1 (hepatitis A virus cellular receptor 1): implicated via orthology, IEA based on HAVCR1 (Hsa)
- hbl1 (hexose-binding lectin 1): implicated via orthology, IEA based on MBL2 (Hsa)
- hbl2 (hexose-binding lectin 2): implicated via orthology, IEA based on MBL2 (Hsa)
- hbl4 (hexose-binding lectin 4): implicated via orthology, IEA based on MBL2 (Hsa)
- hnmt (histamine N-methyltransferase): implicated via orthology, IEA based on HNMT (Hsa)
- ifng1 (interferon gamma 1): marker via orthology, IEA based on IFNG (Hsa)
- ifng1r (interferon gamma related): marker via orthology, IEA based on IFNG (Hsa)
- il13 (interleukin 13): implicated via orthology, IEA based on IL13 (Hsa), Il13 (Mmu); IEA based on IL13 (Hsa) | marker via orthology, IEA based on IL13 (Hsa)
- il13ra1 (interleukin 13 receptor subunit alpha 1): marker via orthology, IEA based on IL13RA1 (Hsa)
- il13ra2 (interleukin 13 receptor subunit alpha 2): marker via orthology, IEA based on IL13RA2 (Hsa)
- il17a/f1 (interleukin 17a/f1): marker via orthology, IEA based on IL17A (Hsa), IL17F (Hsa)
- il17a/f3 (interleukin 17a/f3): marker via orthology, IEA based on IL17A (Hsa), IL17F (Hsa)
- il21r.1 (interleukin 21 receptor, tandem duplicate 1): marker via orthology, IEA based on IL21R (Hsa)
- il21r.2 (interleukin 21 receptor, tandem duplicate 2): marker via orthology, IEA based on IL21R (Hsa)
- il4 (interleukin 4): marker via orthology, IEA based on IL4 (Hsa) | implicated via orthology, IEA based on IL4 (Hsa), Il4 (Mmu)
- il4r.1 (interleukin 4 receptor, tandem duplicate 1): implicated via orthology, IEA based on IL4R (Hsa)
- mbl2 (mannose binding lectin 2): implicated via orthology, IEA based on MBL2 (Hsa)
- ms4a17a.11 (membrane-spanning 4-domains, subfamily A, member 17A.11): implicated via orthology, IEA based on MS4A2 (Hsa)
- nfkbiaa (nuclear factor of kappa light polypeptide gene enhancer in B-cells inhibitor, alpha a): implicated via orthology, IEA based on Nfkbia (Mmu)
- nfkbiab (nuclear factor of kappa light polypeptide gene enhancer in B-cells inhibitor, alpha b): implicated via orthology, IEA based on Nfkbia (Mmu)
- nfkbiz (nuclear factor of kappa light polypeptide gene enhancer in B-cells inhibitor, zeta): implicated via orthology, IEA based on Nfkbiz (Mmu)
- ngfa (nerve growth factor a (beta polypeptide)): marker via orthology, IEA based on NGF (Hsa)
- ngfb (nerve growth factor b (beta polypeptide)): marker via orthology, IEA based on NGF (Hsa)
- ngfra (nerve growth factor receptor a (TNFR superfamily, member 16)): marker via orthology, IEA based on NGFR (Hsa)
- ngfrb (nerve growth factor receptor b): marker via orthology, IEA based on NGFR (Hsa)
- nod1 (nucleotide-binding oligomerization domain containing 1): implicated via orthology, IEA based on NOD1 (Hsa)
- nots (nothepsin): implicated via orthology, IEA based on Ctse (Mmu)
- nr1i2 (nuclear receptor subfamily 1, group I, member 2): implicated via orthology, IEA based on NR1I2 (Hsa)
- ntrk1 (neurotrophic tyrosine kinase, receptor, type 1): marker via orthology, IEA based on NTRK1 (Hsa)
- pcdh1a (protocadherin 1a): implicated via orthology, IEA based on PCDH1 (Hsa)
- pcdh1b (protocadherin 1b): implicated via orthology, IEA based on PCDH1 (Hsa)
- phf11 (PHD finger protein 11): implicated via orthology, IEA based on PHF11 (Hsa)
- relb (RELB proto-oncogene, NF-kB subunit): implicated via orthology, IEA based on Relb (Mmu)
- sele (selectin E): implicated via orthology, IEA based on SELP (Hsa)
- selp (selectin P): implicated via orthology, IEA based on SELP (Hsa)
- sharpin (SHANK-associated RH domain interacting protein): implicated via orthology, IEA based on Sharpin (Mmu)
- shoc2 (SHOC2 leucine rich repeat scaffold protein): implicated via orthology, IEA based on SHOC2 (Hsa)
- shrprbck1r (sharpin and rbck1 related): implicated via orthology, IEA based on Sharpin (Mmu)
- si:cabz01093077.1 (si:cabz01093077.1): marker via orthology, IEA based on CCR3 (Hsa)
- si:dkey-78a14.4 (si:dkey-78a14.4): implicated via orthology, IEA based on NAT2 (Hsa)
- si:dkey-78a14.5 (si:dkey-78a14.5): implicated via orthology, IEA based on NAT2 (Hsa)
- si:rp71-1f1.5 (si:rp71-1f1.5): implicated via orthology, IEA based on NAT2 (Hsa)
- stat6 (signal transducer and activator of transcription 6, interleukin-4 induced): implicated via orthology, IEA based on STAT6 (Hsa)
- tgfb1a (transforming growth factor, beta 1a): implicated via orthology, IEA based on TGFB1 (Hsa)
- tgfb1b (transforming growth factor, beta 1b): implicated via orthology, IEA based on TGFB1 (Hsa)
- timd4 (T cell immunoglobulin and mucin domain containing 4): implicated via orthology, IEA based on TIMD4 (Hsa)
- tlr2 (toll-like receptor 2): implicated via orthology, IEA based on TLR2 (Hsa)
- tlr4ba (toll-like receptor 4b, duplicate a): implicated via orthology, IEA based on TLR4 (Hsa)
- tlr7 (toll-like receptor 7): implicated via orthology, IEA based on TLR7 (Hsa)
- tlr8a (toll-like receptor 8a): implicated via orthology, IEA based on TLR8 (Hsa)
- tlr8b (toll-like receptor 8b): implicated via orthology, IEA based on TLR8 (Hsa)
- tmem79a (transmembrane protein 79a): implicated via orthology, IEA based on Tmem79 (Mmu)
- tmem79b (transmembrane protein 79b): implicated via orthology, IEA based on Tmem79 (Mmu)
- tnfa (tumor necrosis factor a (TNF superfamily, member 2)): implicated via orthology, IEA based on TNF (Hsa)
- tnfaip6 (tumor necrosis factor, alpha-induced protein 6): marker via orthology, IEA based on TNFAIP6 (Hsa)
- tnfb (tumor necrosis factor b (TNF superfamily, member 2)): implicated via orthology, IEA based on TNF (Hsa)
- traf3ip2a (TRAF3 interacting protein 2a): implicated via orthology, IEA based on Traf3ip2 (Mmu)
- traf3ip2b (TRAF3 interacting protein 2b): implicated via orthology, IEA based on Traf3ip2 (Mmu)
- vdra (vitamin D receptor a): implicated via orthology, IEA based on VDR (Hsa)
- vdrb (vitamin D receptor b): implicated via orthology, IEA based on VDR (Hsa)
- wasla (WASP like actin nucleation promoting factor a): implicated via orthology, IEA based on Wasl (Mmu)
- waslb (WASP like actin nucleation promoting factor b): implicated via orthology, IEA based on Wasl (Mmu)
- zgc:101040 (zgc:101040): implicated via orthology, IEA based on NAT2 (Hsa)
- zgc:103601 (zgc:103601): implicated via orthology, IEA based on NAT2 (Hsa)
